GO Molecular Function Annotations
Organism: Homo sapiens
Source: Harmonizome
curated annotations of genes with molecular functions

LRP6 (coreceptor activity involved in wnt signaling pathway; In cooperation with a primary Wnt receptor, initiating a change in cell activity through the Wnt signaling pathway. (Gene Ontology, GO_0071936))
SLC16A7 (pyruvate secondary active transmembrane transporter activity; Catalysis of the transfer of pyruvate from one side of a membrane to the other, up its concentration gradient. The transporter binds the solute and undergoes a series of conformational changes. Transport works equally well in either direction and is driven by a chemiosmotic source of energy. Chemiosmotic sources of energy include uniport, symport or antiport. (Gene Ontology, GO_0005477))
ANGPT4, EGF, GREM1, NRG1, NRG3 (transmembrane receptor protein tyrosine kinase activator activity; Increases the activity of a transmembrane receptor protein tyrosine kinase. (Gene Ontology, GO_0030297))
TAF1B (rna polymerase i regulatory region sequence-specific dna binding; Interacting selectively and non-covalently with a specific sequence of DNA that is part of a regulatory region that controls the transcription of a gene or cistron by RNA polymerase I. (Gene Ontology, GO_0001163))
RRM1, RRM2, RRM2B (ribonucleoside-diphosphate reductase activity, thioredoxin disulfide as acceptor; Catalysis of the reaction: 2'-deoxyribonucleoside diphosphate + thioredoxin disulfide + H2O = ribonucleoside diphosphate + thioredoxin. Thioredoxin disulfide is the oxidized form of thioredoxin. (Gene Ontology, GO_0004748))
CRHR1, CRHR2 (corticotrophin-releasing factor receptor activity; Combining with the corticotrophin-releasing factor family of ligands, including the urocortins, to initiate a change in cell activity. (Gene Ontology, GO_0015056))
PLAUR (urokinase plasminogen activator receptor activity; Combining with the urokinase plasminogen activator to initiate a change in cell activity. (Gene Ontology, GO_0030377))
MPG (dna-3-methyladenine glycosylase activity; Catalysis of the reaction: DNA containing 3-methyladenine + H2O = DNA with abasic site + 3-methyladenine. This reaction is the hydrolysis of DNA by cleavage of the N-C1' glycosidic bond between the damaged DNA 3-methyladenine and the deoxyribose sugar to remove the 3-methyladenine, leaving an abasic site. (Gene Ontology, GO_0008725))
SLC1A4, SLC36A1, SLC36A2, SLC36A3, SLC38A3, SLC38A7 (l-alanine transmembrane transporter activity; Catalysis of the transfer of L-alanine from one side of a membrane to the other. L-alanine is the L-enantiomer of 2-aminopropanoic acid. (Gene Ontology, GO_0015180))
SLC26A6 (formate uptake transmembrane transporter activity; Catalysis of the transfer of formate from the outside of a cell to the inside of the cell across a membrane. (Gene Ontology, GO_0015659))
CDK5RAP3, PPARA, PSME3, RFWD3, TP53 (mdm2/mdm4 family protein binding; Interacting selectively and non-covalently with any isoform of the MDM2/MDM4 protein family, comprising negative regulators of p53. (Gene Ontology, GO_0097371))
OCA2 (aromatic amino acid transmembrane transporter activity; Catalysis of the transfer of aromatic amino acids from one side of a membrane to the other. Aromatic amino acids have an aromatic ring. (Gene Ontology, GO_0015173))
INPP4A, INPP4B (phosphatidylinositol-3,4-bisphosphate 4-phosphatase activity; Catalysis of the reaction: 1-phosphatidyl-myo-inositol 3,4-bisphosphate + H2O = 1-phosphatidyl-1D-myo-inositol 3-phosphate + phosphate. (Gene Ontology, GO_0016316))
ARRB2, GNA11, GNAQ (type 2a serotonin receptor binding; Interacting selectively and non-covalently with a type 2A serotonin receptor. (Gene Ontology, GO_0031826))
SLC9A7, SLC9A8 (potassium:proton antiporter activity; Catalysis of the transfer of a solute or solutes from one side of a membrane to the other according to the reaction: K+(in) + H+(out) = K+(out) + H+(in). (Gene Ontology, GO_0015386))
CDC42EP3 (cytoskeletal regulatory protein binding; Interacting selectively and non-covalently with any protein involved in modulating the reorganization of the cytoskeleton. (Gene Ontology, GO_0005519))
KCNA5, KCNQ1 (voltage-gated potassium channel activity involved in atrial cardiac muscle cell action potential repolarization; Catalysis of the transmembrane transfer of a potassium ion by a voltage-gated channel through the plasma membrane of an atrial cardiomyocyte contributing to the repolarization phase of an action potential. A voltage-gated channel is a channel whose open state is dependent on the voltage across the membrane in which it is embedded. (Gene Ontology, GO_0086089))
IFNAR1, IFNAR2 (type i interferon receptor activity; Combining with a type I interferon and transmitting the signal from one side of the membrane to the other to initiate a change in cell activity. Type I interferons include the interferon-alpha, beta, delta, epsilon, zeta, kappa, tau, and omega gene families. (Gene Ontology, GO_0004905))
CACNA1D (voltage-gated calcium channel activity involved in cardiac muscle cell action potential; Catalysis of the transmembrane transfer of a calcium ion by a voltage-gated channel across the plasma membrane of a cardiac muscle cell that contributes to the depolarization phase of an action potential. A voltage-gated channel is a channel whose open state is dependent on the voltage across the membrane in which it is embedded. (Gene Ontology, GO_0086007))
GLRA1, GLRA2, GLRA3, GLRB (extracellular-glycine-gated ion channel activity; Catalysis of the transmembrane transfer of an ion by a channel that opens when extracellular glycine has been bound by the channel complex or one of its constituent parts. (Gene Ontology, GO_0016933))
NAA50 (peptidyl-lysine n-acetyltransferase activity, acting on acetyl phosphate as donor; Catalysis of the reaction: acetyl phosphate + peptidyl-L-lysine = phosphate + peptidyl-N6-acetyl-L-lysine. (Gene Ontology, GO_0052858))
GALT (udp-glucose:hexose-1-phosphate uridylyltransferase activity; Catalysis of the reaction: alpha-D-galactose 1-phosphate + UDP-D-glucose = alpha-D-glucose 1-phosphate + UDP-D-galactose. (Gene Ontology, GO_0008108))
ITPK1 (inositol-1,3,4,6-tetrakisphosphate 1-phosphatase activity; Catalysis of the reaction: inositol-1,3,4,6-tetrakisphosphate + H2O = inositol-3,4,6-trisphosphate + phosphate. (Gene Ontology, GO_0052831))
MPG (alkylbase dna n-glycosylase activity; Catalysis of the reaction: DNA with alkylated base + H2O = DNA with abasic site + alkylated base. This reaction is the hydrolysis of DNA by cleavage of the N-C1' glycosidic bond between the target damaged DNA base and the deoxyribose sugar to remove an alkylated base, leaving an apyrimidinic or apurinic site. (Gene Ontology, GO_0003905))
CCR1, CCR5 (chemokine (c-c motif) ligand 5 binding; Interacting selectively and non-covalently with chemokine (C-C motif) ligand 5. (Gene Ontology, GO_0071791))
GABRA2, GABRA3, GABRA4, GABRA6, GABRG2, TSPO (benzodiazepine receptor activity; Combining with benzodiazepines, a class of drugs with hypnotic, anxiolytic, anticonvulsive, amnestic and myorelaxant properties, to initiate a change in cell activity. (Gene Ontology, GO_0008503))
KDM5B (histone demethylase activity (h3-trimethyl-k4 specific); Catalysis of the removal of a methyl group from trimethylated lysine at position 4 of the histone H3 protein. (Gene Ontology, GO_0034647))
DAB2IP, FBXL2, PIK3AP1, PTPN13 (phosphatidylinositol 3-kinase regulatory subunit binding; Interacting selectively and non-covalently with a regulatory subunit of phosphatidylinositol 3-kinase. The regulatory subunit associates with the catalytic subunit to regulate both its activity and subcellular location. (Gene Ontology, GO_0036312))
FASTK (fas-activated serine/threonine kinase activity; Catalysis of the reaction: ATP + Fas-activated serine/threonine protein = ADP + Fas-activated serine/threonine phosphoprotein. (Gene Ontology, GO_0033867))
SMAD1, SMAD2, SMAD3, SMAD5, SMAD9 (transforming growth factor beta receptor, pathway-specific cytoplasmic mediator activity; A TGF-beta cytoplasmic mediator that is phosphorylated by a TGFbeta receptor and complexes with a common-partner mediator. The- heterocomplex translocates to the nucleus to regulate transcription. (Gene Ontology, GO_0030618))
